GO term: aromatic amino acid metabolic process
Species: Aspergillus nidulans FGSC A4
Database: Gene Ontology annotations
Description: The chemical reactions and pathways involving aromatic amino acid family, amino acids with aromatic ring (phenylalanine, tyrosine, tryptophan).
Identifier: GO:0009072
Synonyms: aromatic amino acid family metabolic process; aromatic amino acid family metabolism
Parent terms: is a amino acid metabolic process; is a carboxylic acid metabolic process
Child terms with annotated genes: aromatic amino acid biosynthetic process (24); aromatic amino acid catabolic process (25); 'de novo' NAD+ biosynthetic process from L-tryptophan (1)
Aspect: biological process
Evidence codes: IEA electronic annotation

Genes annotated directly: involved in, IEA (5):
ANIA_01809, ANIA_01899, ANIA_08108, fahA, maiA

Further genes annotated to more specific terms (43):
ANIA_05068 ANIA_05959 ANIA_01673 ANIA_00797 ANIA_02293 bna5-1 ANIA_01271 ANIA_00717 ANIA_05060 trpE ANIA_01858 bna5-2 ANIA_03748 hmgA aromA bna4 ANIA_03897 ANIA_02723 his3 ANIA_10146 ANIA_06403 ANIA_06075 ANIA_06866 BNA1 ANIA_03634
ANIA_09108 ANIA_00354 ANIA_05731 trpB ANIA_04012 ANIA_01054 ANIA_11135 ANIA_11053 ANIA_00401 ANIA_00477 pabaA ANIA_02509 trpC ANIA_05701 ANIA_07044 hisHF ANIA_06390 ANIA_05444
